Gene list: Ganglioside GQ1c (d18:1/24:1(15Z))
Species: Homo sapiens
Database: Harmonizome dataset HMDB Metabolites of Enzymes
Link: http://www.hmdb.ca/metabolites/HMDB11958
Set type: metabolite
Association: protein-metabolite associations by manual literature curation
Measurement: association by literature curation

Genes (39):
- GBA2 (glucosylceramidase beta 2)
- GLTP (glycolipid transfer protein)
- PLEKHA8 (pleckstrin homology domain containing A8)
- B3GNT5 (UDP-GlcNAc:betaGal beta-1,3-N-acetylglucosaminyltransferase 5)
- PIGP (phosphatidylinositol glycan anchor biosynthesis class P)
- GPAA1 (glycosylphosphatidylinositol anchor attachment 1)
- PIGC (phosphatidylinositol glycan anchor biosynthesis class C)
- PIGT (phosphatidylinositol glycan anchor biosynthesis class T)
- GBGT1 (globoside alpha-1,3-N-acetylgalactosaminyltransferase 1 (FORS blood group))
- PIGL (phosphatidylinositol glycan anchor biosynthesis class L)
- PIGU (phosphatidylinositol glycan anchor biosynthesis class U)
- CD1A (CD1a molecule)
- PLEKHA8P1 (pleckstrin homology domain containing A8 pseudogene 1)
- PIGG (phosphatidylinositol glycan anchor biosynthesis class G (EMM blood group))
- PIGA (phosphatidylinositol glycan anchor biosynthesis class A)
- CD1E (CD1e molecule)
- PIGF (phosphatidylinositol glycan anchor biosynthesis class F)
- B3GALT5 (beta-1,3-galactosyltransferase 5)
- PIGW (phosphatidylinositol glycan anchor biosynthesis class W)
- PIGQ (phosphatidylinositol glycan anchor biosynthesis class Q)
- CD1B (CD1b molecule)
- CD1D (CD1d molecule)
- PIGV (phosphatidylinositol glycan anchor biosynthesis class V)
- PIGZ (phosphatidylinositol glycan anchor biosynthesis class Z (Gwada blood group))
- PIGX (phosphatidylinositol glycan anchor biosynthesis class X)
- CPTP (ceramide-1-phosphate transfer protein)
- PIGM (phosphatidylinositol glycan anchor biosynthesis class M)
- PIGO (phosphatidylinositol glycan anchor biosynthesis class O)
- CD1C (CD1c molecule)
- PIGS (phosphatidylinositol glycan anchor biosynthesis class S)
- LBP (lipopolysaccharide binding protein)
- PIGK (phosphatidylinositol glycan anchor biosynthesis class K)
- PIGY (phosphatidylinositol glycan anchor biosynthesis class Y)
- PIGN (phosphatidylinositol glycan anchor biosynthesis class N)
- NPC2 (NPC intracellular cholesterol transporter 2)
- PIGB (phosphatidylinositol glycan anchor biosynthesis class B)
- PIGH (phosphatidylinositol glycan anchor biosynthesis class H)
- GLTPD2 (glycolipid transfer protein domain containing 2)
- GM2A (ganglioside GM2 activator)
